# Abnormality of the vertebral endplates

Organism: Homo sapiens
Source: Human Phenotype Ontology gene annotations

Any abnormality of the vertebral end plates, which are the top and bottom portions of the vertebral bodies that interface with the vertebral disks.

Genes with this phenotype in their diseases (3):
- COL2A1 (collagen type II alpha 1 chain): Spondyloperipheral dysplasia-short ulna syndrome (ORPHA:1856, frequent)
- CLCN7 (Cl-/H+ antiporter 7): autosomal dominant osteopetrosis 2 (OMIM:166600)
- DYM (dymeclin): Dyggve-Melchior-Clausen disease (ORPHA:239, frequent)

Further genes annotated to more specific terms (40):
- ACP5 (acid phosphatase 5, tartrate resistant)
- B3GALT6 (beta-1,3-galactosyltransferase 6)
- CCN2 (cellular communication network factor 2)
- CCN6 (cellular communication network factor 6)
- CHST3 (carbohydrate sulfotransferase 3)
- COG4 (component of oligomeric golgi complex 4)
- COL10A1 (collagen type X alpha 1 chain)
- COL9A1 (collagen type IX alpha 1 chain)
- COL9A2 (collagen type IX alpha 2 chain)
- COL9A3 (collagen type IX alpha 3 chain)
- COMP (cartilage oligomeric matrix protein)
- DMP1 (dentin matrix acidic phosphoprotein 1)
- EIF2AK3 (eukaryotic translation initiation factor 2 alpha kinase 3)
- ENPP1 (ectonucleotide pyrophosphatase/phosphodiesterase 1)
- EXOC6B (exocyst complex component 6B)
- FN1 (fibronectin 1)
- GNPAT (glyceronephosphate O-acyltransferase)
- GORAB (golgin, RAB6 interacting)
- IDH1 (isocitrate dehydrogenase (NADP(+)) 1)
- KIF22 (kinesin family member 22)
- LOXL3 (lysyl oxidase like 3)
- LRRK1 (leucine rich repeat kinase 1)
- MIR140 (microRNA 140)
- MMP13 (matrix metallopeptidase 13)
- NANS (N-acetylneuraminate synthase)
- PAPSS2 (3'-phosphoadenosine 5'-phosphosulfate synthase 2)
- PDE4D (phosphodiesterase 4D)
- POLR3A (RNA polymerase III subunit A)
- RNU4ATAC (RNA, U4atac small nuclear)
- SLC10A7 (solute carrier family 10 member 7)
- SLC13A1 (solute carrier family 13 member 1)
- SLC29A3 (solute carrier family 29 member 3)
- SLC39A13 (solute carrier family 39 member 13)
- SOST (sclerostin)
- TCIRG1 (T cell immune regulator 1, ATPase H+ transporting V0 subunit a3)
- TNFRSF11A (TNF receptor superfamily member 11a)
- TONSL (tonsoku like, DNA repair protein)
- TRAPPC2 (trafficking protein particle complex subunit 2)
- ZBTB20 (zinc finger and BTB domain containing 20)
- ZFX (zinc finger protein X-linked)

Identifier: HP:0005106
Parent terms: is a Abnormal vertebral body morphology
Child terms with annotated genes: Irregular vertebral endplates (35); Sclerotic vertebral endplates (7); Hyperconvex vertebral body endplates (4)
